Phenotype: Anti-21-hydroxylase antibody positivity
Species: Homo sapiens
Database: Human Phenotype Ontology gene annotations
Description: The presence of autoantibodies (immunoglobulins) in the serum that react against 21-hydroxylase.
Identifier: HP:0034071
Synonyms: Anti-P450c21
Parent terms: is a Autoimmune antibody positivity

Genes with this phenotype in their diseases (1):
- AIRE (autoimmune regulator): Autoimmune polyendocrinopathy type 1 (ORPHA:3453, frequent); autoimmune polyendocrine syndrome type 1 (OMIM:240300, 5/12)
